GO term: split septin rings
Species: Nakaseomyces glabratus CBS 138
Database: Gene Ontology annotations
Description: A pair of rings that flank the site of cell division, formed by splitting of the septin ring (or collar) prior to cytokinesis; this double ring structure is thought to trap proteins needed for cytokinesis or the formation of the new membrane or cell wall between the two septin rings. Split septin rings are known to occur in budding yeast cells and probably occur in other cell types as well.
Identifier: GO:0032176
Parent terms: is a septin cytoskeleton; part of cytoskeleton
Aspect: cellular component
Evidence codes: IEA electronic annotation

Genes annotated directly (1):
- CAGL0I01188g: located in, IEA
